Organism: Gallus gallus
Source: Gene Ontology annotations
Aspect: molecular function
Evidence codes: IEA electronic annotation

Genes annotated directly: enables, IEA (4):
- EPB41L2 (erythrocyte membrane protein band 4.1 like 2)
- EPHA4 (EPH receptor A4)
- LSM4 (LSM4 homolog, U6 small nuclear RNA and mRNA degradation associated)
- SESN2 (sestrin 2)

GO term: PH domain binding
Binding to a PH domain (pleckstrin homology) of a protein, a domain of about 100 residues that occurs in a wide range of proteins involved in intracellular signaling or as constituents of the cytoskeleton.
Identifier: GO:0042731
Parent terms: is a protein domain specific binding
